GO term: DNA catabolic process
Species: Pseudomonas aeruginosa PAO1
Database: Gene Ontology annotations
Description: The cellular DNA metabolic process resulting in the breakdown of DNA, deoxyribonucleic acid, one of the two main types of nucleic acid, consisting of a long unbranched macromolecule formed from one or two strands of linked deoxyribonucleotides, the 3'-phosphate group of each constituent deoxyribonucleotide being joined in 3',5'-phosphodiester linkage to the 5'-hydroxyl group of the deoxyribose moiety of the next one.
Identifier: GO:0006308
Synonyms: DNA breakdown; DNA catabolism; DNA degradation
Parent terms: is a DNA metabolic process; is a nucleic acid catabolic process
Aspect: biological process
Evidence codes: IBA biological aspect of ancestor; IEA electronic annotation; IMP mutant phenotype

Genes annotated directly (4):
- eddB (extracelullar DNA degradation protein EddB): involved in, IMP PMID:20370819; IBA
- xseB (exodeoxyribonuclease VII small subunit): involved in, IEA
- endA (DNA-specific endonuclease I): involved in, IBA
- xseA (exodeoxyribonuclease VII large subunit): involved in, IEA
